Organism: Homo sapiens
Source: Harmonizome dataset PFOCR Pathway Figure Associations 2023
Set type: pathway

Genes (8):
E2F2, E2F3, E2F8, E2F6, E2F5, E2F7, E2F1, E2F4

Gene list: PMC3151466__F2
Rb Pathway and Cancer Therapeutics (Pathway Figure Optical Character Recognition, )
Study: PMC3151466
Link: https://pfocr.wikipathways.org/figures/PMC3151466__F2.html
